Organism: Mus musculus
Source: MSigDB 2026.2.Mm, Mammalian Phenotype Ontology

Members (6):
Stk11, Fgf10, Rdh10, Tmtc3, Cilk1, Foxf1

Gene set: MP_ABNORMAL_LUNG_BUD_MORPHOLOGY
any structural anomaly of the primary outgrowth of the embryonic trachea i.e. blunt end of the respiratory diverticulum which grows ventrally out of the proximal end of the foregut, then extends caudally and divides into two, forming the anlage of a primary bronchus and all its branches
Exact source: MP:0010906
